Relations of Homo sapiens BLNK in curated interaction databases, through Pathway Commons

BLNK interacts with AIFM1 (BioGRID) [PMID 21822214]; AR (IntAct/BioGRID) [PMID 24728074]; BCAR1 (HPRD) [PMID 11071869]; BTK (IntAct/BioGRID/HPRD) [PMID 10498607, 10556826, 12093870, 15087455, 16969585, 21482705 and 1 more]; CAPZA1 (BioGRID) [PMID 21822214]; CAPZA2 (BioGRID) [PMID 21822214]; CAPZB (BioGRID) [PMID 21822214]; CBL (BioGRID) [PMID 10684856]; CBLB (HPRD) [PMID 12093870]; CD2AP (IntAct/BioGRID) [PMID 21822214]; CD72 (BioGRID/HPRD) [PMID 10820378]; CD79A (BioGRID/HPRD) [PMID 11449366, 11909947, 21822214]; CLEC17A (BioGRID) [PMID 21822214]; CMTM3 (HPRD) [PMID 15087455]; CRK (HPRD) [PMID 11071869]; CRKL (BioGRID/HPRD) [PMID 11489945]; DOK3 (IntAct/BioGRID) [PMID 21822214]; E2F1 (BIND) [PMID 12808131]; EGFR (BioGRID) [PMID 22973453]; ERBB2 (IntAct/BioGRID) [PMID 16273093, 22973453]; ERBB3 (BioGRID) [PMID 22973453]; GAB1 (IntAct/BioGRID) [PMID 24728074]; GRAP2 (BioGRID/HPRD) [PMID 12176364, 12496419]; GRB2 (IntAct/BioGRID/HPRD) [PMID 9697839, 9705962, 10556826, 10820378, 11071869, 11449366 and 3 more]; HNRNPL (BioGRID) [PMID 28611215].
BLNK interacts with HSPA4 (BioGRID) [PMID 21822214]; HSPH1 (BioGRID) [PMID 21822214]; ITK (HPRD) [PMID 10556826]; KIT (IntAct/BioGRID) [PMID 24728074]; LAT2 (HPRD) [PMID 12514734]; LCP2 (IntAct/HPRD) [PMID 9697839, 12176364, 12773374]; LYN (BioGRID) [PMID 21822214]; MAP2K4 (IntAct/BioGRID) [PMID 21822214]; MAP4K1 (BioGRID/HPRD) [PMID 11487585, 11514608]; MAPK1 (HPRD) [PMID 15087455]; MYBPC3 (BioGRID) [PMID 21822214]; NCK1 (IntAct/BioGRID/HPRD) [PMID 9697839, 11487585, 25241761]; NCK2 (BioGRID) [PMID 21822214]; PIK3R1 (HPRD) [PMID 11071869]; PLCG1 (BioGRID/HPRD) [PMID 9697839, 10684856, 12093870, 12514734]; PLCG2 (IntAct/BioGRID/HPRD) [PMID 10438904, 10684856, 11274146, 12093870, 12514734, 14558886 and 1 more]; PPP2R2C (BioGRID) [PMID 21822214]; PTPN6 (BioGRID/HPRD) [PMID 10903736, 11356834]; SCIMP (IntAct) [PMID 21930792]; SH3KBP1 (IntAct/BioGRID/HPRD) [PMID 11071869, 21822214, 22262777]; SOS1 (HPRD) [PMID 9697839, 11071869]; SYK (IntAct/BioGRID/HPRD) [PMID 10981967, 18369315, 21482705, 21822214]; TAF1 (BIND) [PMID 12808131]; TLN1 (BioGRID) [PMID 21822214]; VAV1 (BioGRID/HPRD) [PMID 9697839].
BLNK interacts with VAV3 (BioGRID) [PMID 21822214]; WDR81 (BioGRID) [PMID 21822214].
BLNK is in a complex with SH3KBP1 (CORUM) [PMID 11071869].